Gene set: TG(20:0/22:6(4Z,7Z,10Z,13Z,16Z,19Z)/20:5(5Z,8Z,11Z,14Z,17Z))
Species: Homo sapiens
Database: Harmonizome dataset HMDB Metabolites of Enzymes
Link: http://www.hmdb.ca/metabolites/HMDB46227
Set type: metabolite
Association: protein-metabolite associations by manual literature curation
Measurement: association by literature curation

Genes (34):
- CPT1B (carnitine palmitoyltransferase 1B)
- CPT2 (carnitine palmitoyltransferase 2)
- APOA5 (apolipoprotein A5)
- CPT1A (carnitine palmitoyltransferase 1A)
- PNPLA3 (patatin like domain 3, 1-acylglycerol-3-phosphate O-acyltransferase)
- PNLIPRP1 (pancreatic lipase related protein 1)
- DGAT1 (diacylglycerol O-acyltransferase 1)
- DGAT2 (diacylglycerol O-acyltransferase 2)
- CES1 (carboxylesterase 1)
- SLC27A1 (solute carrier family 27 member 1)
- MGLL (monoglyceride lipase)
- LIPF (lipase F, gastric type)
- LIPC (lipase C, hepatic type)
- APOA4 (apolipoprotein A4)
- APOA1 (apolipoprotein A1)
- APOE (apolipoprotein E)
- LIPE (lipase E, hormone sensitive type)
- APOB (apolipoprotein B)
- PLB1 (phospholipase B1)
- MOGAT3 (monoacylglycerol O-acyltransferase 3)
- PNPLA4 (patatin like domain 4, phospholipase and triacylglycerol lipase)
- LPL (lipoprotein lipase)
- MTTP (microsomal triglyceride transfer protein)
- MOGAT2 (monoacylglycerol O-acyltransferase 2)
- CD36 (CD36 molecule (CD36 blood group))
- LIPG (lipase G, endothelial type)
- PNLIPRP2 (pancreatic lipase related protein 2 (gene/pseudogene))
- PNLIP (pancreatic lipase)
- MOGAT1 (monoacylglycerol O-acyltransferase 1)
- CETP (cholesteryl ester transfer protein)
- APOC3 (apolipoprotein C3)
- CEL (carboxyl ester lipase)
- P4HB (prolyl 4-hydroxylase subunit beta)
- LIPA (lipase A, lysosomal acid type)
